PMC3253802-pone.0029922.s001.pdf-39-MTF1 MTF1
Homo sapiens, Enrichr library Rummagene transcription factors

Study: PMC3253802
Set type: gene sets mined from supplementary tables of open-access papers
Resource: https://rummagene.com/

Genes (24):
- POLR2D (RNA polymerase II subunit D)
- HIGD2B (HIG1 hypoxia inducible domain family member 2B)
- SRSF2 (serine and arginine rich splicing factor 2)
- BRWD3 (bromodomain and WD repeat domain containing 3)
- KLHDC2 (kelch domain containing 2)
- TDG (thymine DNA glycosylase)
- HIGD2A (HIG1 hypoxia inducible domain family member 2A)
- ZIK1 (zinc finger protein interacting with K protein 1)
- TMEM161B (transmembrane protein 161B)
- CCNK (cyclin K)
- SH3GLB1 (SH3 domain containing GRB2 like, endophilin B1)
- ENY2 (ENY2 transcription and export complex 2 subunit)
- EMC4 (ER membrane protein complex subunit 4)
- UCK2 (uridine-cytidine kinase 2)
- KDM1B (lysine demethylase 1B)
- SRPK1 (SRSF protein kinase 1)
- E2F3 (E2F transcription factor 3)
- ENTR1 (endosome associated trafficking regulator 1)
- SELENOF (selenoprotein F)
- TBC1D7 (TBC1 domain family member 7)
- RAN (RAN, member RAS oncogene family)
- MIEN1 (migration and invasion enhancer 1)
- ZFX (zinc finger protein X-linked)
- PPP2R3C (protein phosphatase 2 regulatory subunit B''gamma)
